# burning

Organism: Homo sapiens
Source: Harmonizome dataset GeneRIF Biological Term Annotations
Set type: biological term
Association: gene-biological term associations from literature-supported statements describing functions of genes
Measurement: association by literature curation

Genes (13):
- CD14 (CD14 molecule)
- CNR1 (cannabinoid receptor 1)
- CNR2 (cannabinoid receptor 2)
- EGFR (epidermal growth factor receptor)
- GSTT1 (glutathione S-transferase theta 1)
- IL2 (interleukin 2)
- IL6 (interleukin 6)
- KRAS (KRas proto-oncogene, GTPase)
- NGF (nerve growth factor)
- P2RX3 (purinergic receptor P2X 3)
- TLR2 (toll like receptor 2)
- TNF (tumor necrosis factor)
- TRPV1 (transient receptor potential cation channel subfamily V member 1)
